defense response to virus
Homo sapiens, Harmonizome dataset GO Biological Process Annotations 2023

Reactions triggered in response to the presence of a virus that act to protect the cell or organism. (Gene Ontology, GO_0051607)

Link: http://amigo.geneontology.org/amigo/term/GO_0051607
Set type: biological process
Association: gene-biological process associations from curated gene annotations
Measurement: association by literature curation

Genes (190):
ABCC9, ACOD1, AGBL4, AGBL5, AICDA, AIM2, AKAP1, APOBEC3A, APOBEC3B, APOBEC3C, APOBEC3D, APOBEC3F, APOBEC3G, APOBEC3H, ATAD3A, ATG7, AZI2, AZU1, BCL2, BCL2L1, BNIP3, BNIP3L, BPIFA1, BST2, CARD8,
CASP1, CD207, CD40, CGAS, CHMP3, CLPB, CNOT7, CXCL10, DDIT4, DDX56, DDX60, DDX60L, DHX15, DHX16, DHX58, DUS2, EIF2AK2, EXOSC4, EXOSC5, F2RL1, FADD, FCN3, G3BP1, GARIN5A, GBP2,
GBP5, GBP7, IFI16, IFI27, IFI44L, IFI6, IFIH1, IFIT1, IFIT1B, IFIT2, IFIT3, IFIT5, IFITM1, IFITM2, IFITM3, IFNA2, IFNAR2, IFNB1, IFNE, IFNL1, IFNL2, IFNL3, IFNL4, IFNLR1, IGF2BP1,
IKBKE, IL21, IL6, IRF1, IRF2, IRF3, IRF7, ISG15, ISG20, LILRB1, LYST, MAP3K14, MARCHF2, MAVS, MBL2, MICA, MID2, MLKL, MORC3, MOV10, MX1, MX2, MYD88, NCBP1, NCBP3,
NCK1, NDUFAF4, NLRC5, NLRP1, NLRP6, NLRP9, NMB, NMBR, NT5C3A, OAS1, OAS2, OAS3, OASL, OPRK1, PDE12, PHB1, PHB2, PLA2G10, PLSCR1, PMAIP1, PML, PQBP1, PRF1, PTPRC, PYCARD,
RAB2B, RELA, RIGI, RIPK3, RNASE1, RNASE2, RNASE6, RNASEL, RNF135, RNF185, RSAD2, RTP4, SAMHD1, SENP7, SERINC3, SERINC5, SETD2, SHFL, SKP2, SLFN11, SLFN13, STAT1, STAT2, STING1, TANK,
TBK1, TBKBP1, TLR2, TLR3, TLR7, TLR8, TLR9, TNF, TRAF3, TRAF6, TRIM11, TRIM13, TRIM15, TRIM21, TRIM25, TRIM26, TRIM28, TRIM31, TRIM32, TRIM35, TRIM41, TRIM5, TRIM52, TRIM56, TRIM6,
TRIM7, TRIM8, TTC4, UBE2N, UBE2W, USP18, USP20, USP27X, USP29, USP44, ZCCHC3, ZDHHC1, ZDHHC11, ZMYND11, ZNFX1
